histone lysine methylation (GO:0034968)
Caenorhabditis elegans, WormEnrichr library GO Biological Process AutoRIF

Set type: genes linked to the term through PubMed papers that mention both

Genes (59):
- ajm-1 (Apical junction molecule;Apical junction molecule ajm-1)
- ash-2 (B30.2/SPRY domain-containing protein;Set1/Ash2 histone methyltransferase complex subunit ash-2)
- daf-12 (Nuclear hormone receptor HR3;Nuclear hormone receptor family member daf-12)
- daf-2 (Insulin-like receptor subunit beta;Protein kinase domain-containing protein;receptor protein-tyrosine kinase)
- dot-1.1 (Histone-lysine N-methyltransferase, H3 lysine-79 specific)
- dpy-30 (Dosage compensation protein dpy-30)
- drh-3 (Helicase ATP-binding domain-containing protein)
- egl-5 (Homeobox protein egl-5)
- ego-1 (RNA-directed RNA polymerase)
- ekl-1 (Tudor domain-containing protein)
- him-17 (High Incidence of Males (increased X chromosome loss))
- him-8 (C2H2-type domain-containing protein)
- his-24 (Histone 24)
- hpl-1 (Chromobox protein homolog hpl-1)
- hpl-2 (Chromobox protein homolog hpl-2)
- hrde-1 (Argonaute protein hrde-1)
- htz-1 (Histone H2A.V)
- jhdm-1 (JmjC domain-containing histone demethylation protein 1)
- jmjd-1.2 (JmjC domain-containing protein;Lysine-specific demethylase 7 homolog)
- jmjd-2 (Lysine-specific demethylase 4)
- jmjd-3.1 (JmjC domain-containing protein;Lysine-specific demethylase jmjd-3.1)
- lin-11 (Protein lin-11)
- lin-12 (lin-12/Notch intracellular domain)
- lin-35 (Retinoblastoma-like protein homolog lin-35)
- lsd-1 (Lysine-specific histone demethylase)
- lsy-27 (Zinc finger protein lsy-27)
- lys-4 (LYSozyme)
- mab-5 (Homeobox protein mab-5)
- mes-2 (Histone-lysine N-methyltransferase mes-2)
- mes-3 (Polycomb protein mes-3)
- mes-4 (Histone-lysine N-methyltransferase mes-4)
- mes-6 (Polycomb protein mes-6)
- morc-1 (ATPase morc-1)
- nrde-1 (Dynein regulatory complex subunit 7;SWIM-type domain-containing protein)
- nrde-2 (Nuclear exosome regulator NRDE2)
- nrde-3 (Nuclear RNAi defective-3 protein)
- nrde-4 (ANK_REP_REGION domain-containing protein)
- nurf-1 (Bromo domain-containing protein;Bromodomain-containing protein;DDT domain-containing protein;Nucleosome-remodeling factor subunit NURF301;Nucleosome-remodeling factor subunit NURF301-like)
- pie-1 (Pharynx and intestine in excess protein 1)
- rad-51 (DNA repair protein RAD51 homolog)
- rbbp-5 (Retinoblastoma-binding protein homolog 5)
- rbr-2 (Lysine-specific demethylase rbr-2)
- rha-1 (ATP-dependent RNA helicase A;RNA helicase)
- rrf-3 (RNA-directed RNA polymerase)
- set-1 (Histone-lysine N-methyltransferase set-1;SET domain-containing protein)
- set-16 (PHD-type domain-containing protein)
- set-2 (Histone-lysine N-methyltransferase set-2)
- set-25 (Histone-lysine N-methyltransferase set-25)
- set-4 (Histone-lysine N-methyltransferase Suv4-20)
- sir-2.1 (NAD-dependent protein deacetylase sir-2.1)
- spo-11 (DNA topoisomerase (ATP-hydrolyzing);Meiotic recombination protein spo-11)
- spr-1 (REST corepressor spr-1)
- spr-5 (Lysine-specific histone demethylase 1)
- tlk-1 (Protein kinase domain-containing protein;Serine/threonine-protein kinase tousled-like 1)
- utx-1 (JmjC domain-containing protein)
- wago-1 (Argonaute protein wago-1)
- wdr-5.1 (WD repeat-containing protein wdr-5.1)
- wsp-1 (CRIB domain-containing protein)
- zfp-1 (Zinc finger protein zfp-1)
